Cell type: Pan-T cell, Lung, Non-small Cell Lung Cancer
Species: Homo sapiens
Database: CellMarker 2.0
Papers: Development and Validation of an Immune-Based Prognostic Risk Score for Patients With Resected Non-Small Cell Lung Cancer. Frontiers in immunology 2022 (PMID 35401554)
Tissue: Lung
Condition: Non-small Cell Lung Cancer

Marker genes (1):
- CD3: experiment (PMID 35401554)
